Kinase: BLK (BLK proto-oncogene, Src family tyrosine kinase)
Species: Homo sapiens
Database: KEA3, PhosphoNetworks.rawKSI library
Content: substrates found on protein microarrays (PhosphoNetworks)

Substrates (70):
MORN1 TRIM28 LARP4 XRCC1 SHC3 KCNIP2 ASCL1 C6orf141 R3HDM2 TINF2 LZTFL1 BCL3 DAZAP1 NAP1L2 RBFOX2 PNMA1 POLR1C EIF4ENIF1 C1orf74 BAX CSDE1 ACAP2 HSPA2 RCHY1 ZNF25
NUCLEOLIN WDR45B CSRP3 SSBP4 EXOSC7 ZNF280D THUMPD1 MTA1 AFF4 PDLIM5 MLX MEX3C RNF114 ZBTB18 MDM4 SUMO4 UBE2B SLC4A1AP SMC3 URI1 RBBP5 MBNL3 CBY2 ERCC6L NFATC4
RAB18 SMAD7 MEIS3 PDCD11 TRIM36 ZNF75A ASCC1 ILF3 NACC2 SNRNP200 NEUROD1 TK1 CENPS TCEAL6 KHDRBS1 RABL3 NECAB1 SOX5 SMAD4 CD99
